GO0006631 fatty acid metabolic process
Homo sapiens, miEAA, miRWalk GO mature

microRNAs (72):
hsa-miR-326 hsa-miR-26b-5p hsa-miR-101-3p hsa-miR-130b-5p hsa-miR-23b-3p hsa-miR-1268a hsa-miR-191-5p hsa-miR-744-5p hsa-miR-19b-3p hsa-let-7f-1-3p hsa-miR-10b-5p hsa-miR-155-5p hsa-miR-186-5p hsa-miR-519d-3p hsa-miR-141-3p hsa-miR-125a-5p hsa-miR-423-3p hsa-miR-27b-3p hsa-miR-7-5p hsa-miR-30d-5p hsa-miR-590-3p hsa-miR-615-3p hsa-miR-1-3p hsa-miR-484 hsa-miR-1301-3p
hsa-miR-769-5p hsa-miR-877-3p hsa-let-7e-5p hsa-miR-33a-5p hsa-miR-9-5p hsa-miR-106b-5p hsa-miR-221-3p hsa-miR-122-5p hsa-miR-1229-3p hsa-miR-324-3p hsa-miR-1226-3p hsa-miR-296-3p hsa-miR-342-5p hsa-miR-149-5p hsa-miR-128-3p hsa-miR-942-5p hsa-miR-1303 hsa-miR-93-5p hsa-miR-15a-5p hsa-miR-124-3p hsa-miR-193b-3p hsa-miR-16-5p hsa-miR-18a-3p hsa-miR-10a-5p hsa-miR-222-3p
hsa-miR-145-5p hsa-miR-27a-3p hsa-miR-22-3p hsa-miR-92a-3p hsa-miR-21-5p hsa-miR-2110 hsa-miR-331-3p hsa-miR-197-3p hsa-miR-183-5p hsa-miR-215-5p hsa-miR-335-5p hsa-miR-125b-5p hsa-miR-181a-5p hsa-miR-17-5p hsa-miR-423-5p hsa-miR-1260b hsa-miR-93-3p hsa-miR-92b-3p hsa-miR-153-3p hsa-miR-26a-5p hsa-miR-192-5p hsa-miR-19a-3p
